Organism: Homo sapiens
Source: Gene Ontology annotations
Aspect: molecular function
Evidence codes: IDA direct assay

Genes annotated directly (1):
- OXER1 (oxoeicosanoid receptor 1): enables, IDA PMID:12065583

GO term: 5-oxo-6E,8Z,11Z,14Z-icosatetraenoic acid binding
Binding to 5-oxo-6E,8Z,11Z,14Z-icosatetraenoic acid, a straight-chain fatty acid with twenty carbon atoms and four double bonds.
Identifier: GO:0050646
Synonyms: 5-oxo-6E,8Z,11Z,14Z-eicosatetraenoic acid binding
Parent terms: is a long-chain fatty acid binding; is a icosanoid binding
